ventral spinal cord development
Danio rerio, ZFIN single-gene phenotypes, by affected structure or process

The process whose specific outcome is the progression of the ventral region of the spinal cord over time, from its formation to the mature structure. The neurons of the ventral region of the mature spinal cord participate in motor output.

Identifier: GO:0021517
Parent terms: is a animal gross anatomical part developmental process; part of spinal cord development
Child terms with annotated genes: ventral spinal cord interneuron differentiation (11); spinal cord motor neuron differentiation (13)
Aspect: biological process

Genes whose perturbation gives this phenotype (1):
- sulf1 (sulfatase 1): (process quality) WT + MO5-sulf1 ZDB-PUB-140403-4; (process quality) sulf1<sa199/sa199> ZDB-PUB-140403-4

Further genes annotated to more specific terms (21):
evx1, cox5aa, tal2, disc1, racgap1, musk, mib1, gata3, clp1, fmr1, dre-mir-26b, fzd8a, plod3, cox5ab, surf1, olig2, nkx2-9, prdm12b, htr1ab, evx2, gata2a
